GO term: poly-pyrimidine tract binding
Species: Arabidopsis thaliana
Database: Gene Ontology annotations
Description: Binding to a stretch of pyrimidines (cytosine or uracil) in an RNA molecule.
Identifier: GO:0008187
Parent terms: is a single-stranded RNA binding
Child terms with annotated genes: poly(U) RNA binding (21)
Aspect: molecular function
Evidence codes: IBA biological aspect of ancestor

Genes annotated directly (3):
- AT1G60900 (U2 snRNP auxilliary factor, large subunit, splicing factor): enables, IBA
- AT2G33435 (RNA-binding (RRM/RBD/RNP motifs) family protein): enables, IBA
- ATU2AF65A (U2 snRNP auxilliary factor, large subunit, splicing factor): enables, IBA

Further genes annotated to more specific terms (21):
- AT1G16800 (P-loop containing nucleoside triphosphate hydrolases superfamily protein)
- AT1G71280 (DEA(D/H)-box RNA helicase family protein)
- AT2G07698 (ATPase, F1 complex, alpha subunit protein)
- AT2G37220 (RNA-binding (RRM/RBD/RNP motifs) family protein)
- AT5G08690 (ATP synthase alpha/beta family protein)
- ATB' GAMMA (Protein phosphatase 2A regulatory B subunit family protein)
- CP29 (chloroplast RNA-binding protein 29)
- CP31B (chloroplast RNA-binding protein 31B)
- CSP41A (chloroplast stem-loop binding protein of 41 kDa)
- FNR1 (ferredoxin-NADP[+]-oxidoreductase 1)
- FNR2 (ferredoxin-NADP[+]-oxidoreductase 2)
- GLCAK (glucuronokinase G)
- HPR (hydroxypyruvate reductase)
- PSBO1 (PS II oxygen-evolving complex 1)
- PSBO2 (photosystem II subunit O-2)
- PSBP-1 (photosystem II subunit P-1)
- RBP31 (31-kDa RNA binding protein)
- RFNR1 (root FNR 1)
- RFNR2 (root FNR 2)
- RPL4 (ribosomal protein L4)
- SHM1 (serine transhydroxymethyltransferase 1)
